GO term: positive regulation of transport
Species: Sus scrofa
Database: Gene Ontology annotations
Description: Any process that activates or increases the frequency, rate or extent of the directed movement of substances (such as macromolecules, small molecules, ions) into, out of or within a cell, or between cells, by means of some agent such as a transporter or pore.
Identifier: GO:0051050
Synonyms: up regulation of transport; up-regulation of transport; upregulation of transport
Parent terms: is a positive regulation of biological process; is a regulation of transport
Regulates: positively regulates transport
Child terms with annotated genes: positive regulation of vesicle fusion (16); positive regulation of nucleobase-containing compound transport (2); positive regulation of lipid transport (46); positive regulation of intracellular transport (72); positive regulation of transporter activity (1); positive regulation of organic acid transport (11); positive regulation of transmembrane transport (64); positive regulation of monoatomic ion transport (58); positive regulation of endocytosis (81); positive regulation of secretion (147); positive regulation of protein transport (127); positive regulation of neurotransmitter transport (6); positive regulation of amine transport (5); positive regulation of transport across blood-brain barrier (1); positive regulation of mitochondrial outer membrane permeabilization involved in apoptotic signaling pathway (4); positive regulation of synaptic vesicle transport (1); positive regulation of synaptic vesicle recycling (2); positive regulation of intralumenal vesicle formation (1); positive regulation of synaptic vesicle clustering (2)
Aspect: biological process
Further genes annotated only to more specific terms: 396
Evidence codes: IEA electronic annotation

Genes annotated directly: involved in, IEA (7):
APPL1, CACNA1D, GPER1, HIP1R, KCNN4, RUFY4, SYT7
